Organism: Bos taurus
Source: Gene Ontology annotations
Aspect: biological process
Evidence codes: IEA electronic annotation

Genes annotated directly (1):
- SCRIB (scribble planar cell polarity protein): involved in, IEA

GO term: mammary gland duct morphogenesis
The process in which anatomical structures of the mammary ducts are generated and organized. Mammary ducts are epithelial tubes that transport milk.
Identifier: GO:0060603
Parent terms: is a epithelial tube morphogenesis; part of mammary gland morphogenesis; part of mammary gland epithelium development
